ventral prostatic interstitium
Mus musculus, Alliance of Genome Resources curated wild-type expression

Identifier: EMAPA:29844
Parent terms: part of ventral prostate gland
Child terms with annotated genes: smooth muscle of ventral prostate (4); rest of interstitium of ventral prostate (11)
Aspect: anatomical structure

Genes expressed here (12):
- Axin2 (axin 2): (TS28, RNA in situ)
- Dnmt1 (DNA methyltransferase 1): (TS28, RNA in situ)
- Dnmt3a (DNA methyltransferase 3A): (TS28, RNA in situ)
- Kdm1a (lysine (K)-specific demethylase 1A): (TS28, RNA in situ)
- Rspo3 (R-spondin 3): (TS28, RNA in situ)
- Srd5a2 (steroid 5 alpha-reductase 2): (TS28, RNA in situ)
- Wnt2 (WNT family member 2): (TS28, RNA in situ)
- Wnt2b (wingless-type MMTV integration siteWNT): (TS28, RNA in situ)
- Wnt5a (WNT family member 5A): (TS28, RNA in situ)
- Wnt5b (WNT family member 5B): (TS28, RNA in situ)
- Wnt6 (WNT family member 6): (TS28, RNA in situ)
- Wnt9a (WNT family member 9A): (TS28, RNA in situ)

Further genes annotated to more specific terms (3):
- Acta2 (actin alpha 2, smooth muscle, aorta)
- Lef1 (lymphoid enhancer binding factor 1)
- Notch1 (notch 1)
